Organism: Homo sapiens
Source: miEAA, NPInter mature

microRNAs (29):
hsa-miR-3148, hsa-miR-4270, hsa-miR-3154, hsa-miR-1228-3p, hsa-miR-1184, hsa-miR-329-3p, hsa-miR-2278, hsa-miR-619-3p, hsa-miR-3150a-3p, hsa-miR-1304-5p, hsa-miR-608, hsa-miR-939-5p, hsa-miR-3179, hsa-miR-92a-2-5p, hsa-miR-193b-3p, hsa-miR-3153, hsa-miR-34c-3p, hsa-miR-1207-3p, hsa-miR-646, hsa-miR-1270, hsa-miR-583, hsa-miR-4294, hsa-miR-671-3p, hsa-miR-200c-3p, hsa-miR-620,
hsa-miR-1539, hsa-miR-149-3p, hsa-miR-362-3p, hsa-miR-1321

microRNA set: SPTBN2
